# regulation of phospholipid catabolic process (GO:0060696)

Organism: Danio rerio
Source: FishEnrichr library GO Biological Process GeneRIF
Set type: genes linked to the term through PubMed papers that mention both

Genes (11):
- anxa3a (annexin A3a)
- apoba (apolipoprotein Ba)
- enpp2 (ectonucleotide pyrophosphatase/phosphodiesterase 2)
- gna11a (G protein subunit alpha 11a)
- gpx4a (glutathione peroxidase 4a)
- gpx4b (glutathione peroxidase 4b)
- lpar2b (lysophosphatidic acid receptor 2b)
- lpar3 (lysophosphatidic acid receptor 3)
- lrh1 (lrh1)
- opn4a (opsin 4a (melanopsin))
- pip5k1aa (phosphatidylinositol-4-phosphate 5-kinase, type I, alpha, a)
